# ZNF430 (zinc finger protein 430)

Organism: Homo sapiens
Source: ChEA3 tissue library, liver
Content: genes co-expressed with the factor in samples of this tissue

Co-expressed genes (300):
ZNF85, STK17B, CRLF3, ZNF681, HAUS3, ZNF101, ZNF184, PPP1R12A, CELF2, WDSUB1, CEP135, ZNF426, ZNF431, ZNF136, MTF2, CENPL, ANKRD36C, STARD3NL, MCTP2, ZNF43, ZNF714, RP11-705C15.2, ZNF724, TNFAIP8, RCSD1,
ARPC2, H3-3B, LY9, ZNF737, PDE6B, EIF4E, ZNF570, ZNF708, ARHGAP15, PIK3CG, PCDH11X, CYRIB, MYLIP, WDR17, ACYP1, ANXA2R, PRMT2, PRKCQ, ZNF257, ZNF250, RAC2, TRAF5, YWHAZ, RHOH, INPP5D,
CENPCP1, RP11-449H3.3, RNF6, ZNF567, PHIP, SLFN12L, TET2, PTPN4, ANKRD44, MOB1A, BUB3, SYK, PDE7A, IKZF1, RUBCN, ZNF549, MCPH1, RPS6KA5, ZNF283, ME2, CDKN2AIP, USP33, ARL6IP6, ZNF738, PTPN22,
AMZ2P1, CEP19, DMC1, BNIP3P37, SLC44A2, DRAXIN, SIDT1, HMGB1P8, IPCEF1, TRAT1, APOBEC3D, ZNF669, SYTL1, DOCK2, FLI1, ZNF439, MTCO1P25, AGTPBP1, REST, CD58, GNPTAB, ZNF92, PIAS1, MCUB, PRPF38A,
PPP2R3C, TBC1D31, IMPG2, SMAD2, CKLF, ZFP82, TMSB4X, ZNF157, CTD-2521M24.4, OSTF1, KBTBD2, CCND3, RFX3, ZNF551, ABI1, RAB38, VRK1, ZNF382, PDZD7, CARD11, MIS18BP1, LAT2, IL12RB2, TOX, ITPRIPL1,
STK4, CYTIP, CHST12, GABPB1, KCNA7, ZNF28, CD96, FZD3, CD244, SEMA4D, PTPN7, TRNAU1AP, OR7D2, LSM8, PPP3CC, VTI1A, MBD5, SENP7, NPAT, CENPC, ISY1, RASA2, PDS5B, MAP4K1, S100PBP,
PTGDR, ZNF829, PNLIPRP1, RNF222, C2orf81, CENPK, INPP4A, MRE11, NDE1, ZNF544, MTBP, CDKAL1, SEPTIN7, GMEB1, TRMT2B, STK10, INTS9, ANKRD36, STK17A, ZNF492, DCK, LRRC57, HSH2D, SRSF3, YPEL1,
POC1B, CCNH, AC010287.1, RASGRP1, HMGB1P39, TAF1L, ZNF347, TMIGD2, PRKCH, LCK, KLRC2, ZNF200, POLR2G, RP11-586D19.1, SMG1P5, PTPRC, ATF7IP, ARPC3, SP4, LAX1, SSBP2, RP11-354B3.1, TRIM13, CNOT8, COA1,
ZNF543, GPR18, TC2N, ELF1, CYP27C1, CHIC2, KLRB1, PARP8, UBA3, NLRC3, SANBR, TRBC1, SASH3, ANKRD27, TBC1D10C, HCST, CSTPP1, CNOT2, CLIC3, RPA2, CYP4F8, AQR, ACTR3, RPS6KA1, ZNF506,
ZNF100, ZNF14, CCDC171, KLRD1, NDUFAF4P1, PDCD4, ZNF81, APOBEC3C, ANKRD36B, RP11-244H3.4, ZNF143, RP11-390M11.1, ARHGEF3, TRAF3IP3, KLRG1, ZNF292, ZNF394, GUSBP5, RP11-382D8.5, PRKCB, TRIM59, RP11-75L1.2, GLCCI1, CAPZA1, FHL3,
RAP1B, ZNF626, PHF20, RP11-217O12.1, ALOX5AP, IL2RG, ZNF766, PMAIP1, ZNF93, RESF1, IKZF3, IZUMO2, MATK, AC073065.3, CDC42SE2, ZNF620, CACNG8, DDX5, TRGV9, PTGER2, APOBEC3G, ATP1A4, AAGAB, BRAP, DBF4,
BCAS4, SFR1, PCDHA9, MMS22L, DDX25, CRACR2A, SLAMF6, FAM204A, VRK2, HELQ, HENMT1, KIR2DL4, ST8SIA4, NEDD1, TBCC, RAPGEF6, RO60, RP3-499B10.3, SHLD1, CDC73, COG2, FYN, RAB22A, ZNF850, RP11-307A17.2
